Gene list: WP_MRNA_PROTEIN_AND_METABOLITE_INDUCED_STRESS_PATHWAY_BY_CYCLOSPORIN_A
Species: Homo sapiens
Database: MSigDB 2026.2.Hs, WikiPathways
Description: mRNA protein and metabolite induced stress pathway by cyclosporin A
Exact source: WP3953

Members (7):
- SLC7A5 (solute carrier family 7 member 5)
- SLC1A5 (solute carrier family 1 member 5)
- ATF4 (activating transcription factor 4)
- SLC3A2 (solute carrier family 3 member 2)
- KEAP1 (kelch like ECH associated protein 1)
- SLC7A11 (solute carrier family 7 member 11)
- NFE2L2 (NFE2 like bZIP transcription factor 2)
